LDLRAD4 (Homo sapiens): relations recorded in curated interaction databases

LDLRAD4 interacts with ACVR2A (IntAct/BioGRID) [PMID 26186194, 28514442, 33961781]; ACVR2B (IntAct/BioGRID) [PMID 26186194, 28514442]; ANKRD13A (IntAct/BioGRID) [PMID 26186194, 28514442, 33961781]; ANKRD13D (IntAct/BioGRID) [PMID 26186194, 28514442, 33961781]; APEX1 (BioGRID) [PMID 28986522]; ARFGEF2 (BioGRID) [PMID 26186194]; BAG3 (BioGRID) [PMID 33961781]; CALCOCO2 (BioGRID) [PMID 26186194]; CMTR1 (BioGRID) [PMID 26186194]; CSNK1D (BioGRID) [PMID 26186194]; CSNK1E (IntAct/BioGRID) [PMID 26186194, 28514442, 33961781]; CUEDC1 (IntAct/BioGRID) [PMID 26186194, 28514442, 33961781]; DAD1 (BioGRID) [PMID 33961781]; DHX38 (IntAct/BioGRID) [PMID 26186194, 28514442, 33961781]; DPY19L1 (IntAct/BioGRID) [PMID 26186194, 28514442, 33961781]; EPN1 (IntAct/BioGRID) [PMID 26186194, 28514442, 33961781]; FGFR1 (BioGRID) [PMID 26186194]; FLCN (IntAct/BioGRID) [PMID 26186194, 28514442, 33961781]; GET3 (IntAct/BioGRID) [PMID 32296183]; HECW1 (IntAct/BioGRID) [PMID 26186194, 28514442, 33961781]; HECW2 (IntAct/BioGRID) [PMID 26186194, 28514442, 33961781]; ITCH (IntAct/BioGRID) [PMID 26186194, 28514442, 33961781]; KATNA1 (BioGRID) [PMID 33961781]; KIDINS220 (BioGRID) [PMID 26186194]; MAGI1 (IntAct/BioGRID) [PMID 26186194, 28514442, 33961781].
LDLRAD4 interacts with MAGI3 (IntAct/BioGRID) [PMID 26186194, 28514442, 33961781]; MAGT1 (BioGRID) [PMID 33961781]; NCAPD3 (BioGRID) [PMID 26186194, 33961781]; NCAPH2 (BioGRID) [PMID 26186194]; NEDD4 (IntAct/BioGRID) [PMID 26186194, 28514442, 33961781, 35044719]; NEDD4L (IntAct/BioGRID) [PMID 26186194, 28514442, 33961781]; PLCG1 (IntAct/BioGRID) [PMID 26186194, 28514442]; RBCK1 (IntAct/BioGRID) [PMID 26186194, 28514442, 33961781]; RNF31 (IntAct/BioGRID) [PMID 26186194, 28514442, 33961781]; RTF2 (BioGRID) [PMID 26186194]; SGTA (IntAct/BioGRID) [PMID 32296183]; SMAD2 (IntAct/BioGRID) [PMID 26186194, 28514442, 33961781]; SMAD3 (IntAct/BioGRID) [PMID 26186194, 28514442, 33961781]; SMURF1 (IntAct/BioGRID) [PMID 26186194, 28514442, 33961781]; SMURF2 (IntAct/BioGRID) [PMID 26186194, 28514442, 33961781]; STXBP4 (IntAct/BioGRID) [PMID 26186194, 28514442, 33961781]; SUFU (IntAct/BioGRID) [PMID 26186194, 28514442, 33961781]; TAX1BP1 (IntAct/BioGRID) [PMID 26186194, 28514442, 33961781]; TFAP2C (IntAct) [PMID 24835590]; TOMM40 (BioGRID) [PMID 26186194]; UBR1 (IntAct/BioGRID) [PMID 26186194, 28514442, 33961781]; UBR3 (IntAct/BioGRID) [PMID 26186194, 28514442, 33961781]; UIMC1 (IntAct/BioGRID) [PMID 28514442]; USP22 (IntAct/BioGRID) [PMID 28514442, 33961781]; USP33 (BioGRID) [PMID 26186194].
LDLRAD4 interacts with VIRMA (BioGRID) [PMID 29507755]; VPS18 (IntAct/BioGRID) [PMID 26186194, 28514442, 33961781]; WASHC4 (IntAct/BioGRID) [PMID 28514442, 33961781]; WWC2 (IntAct/BioGRID) [PMID 26186194, 28514442, 33961781]; WWOX (BioGRID) [PMID 26186194, 33961781]; WWP1 (IntAct/BioGRID) [PMID 26186194, 28514442, 33961781]; WWP2 (IntAct/BioGRID) [PMID 26186194, 28514442, 31048545, 33961781]; YAP1 (IntAct/BioGRID) [PMID 26186194, 28514442, 33961781]; ZDHHC22 (IntAct/BioGRID) [PMID 32296183].